# purine nucleoside metabolic process

Organism: Homo sapiens
Source: Harmonizome dataset GO Biological Process Annotations 2015
Set type: biological process

The chemical reactions and pathways involving one of a family of organic molecules consisting of a purine base covalently bonded to a sugar ribose (a ribonucleoside) or deoxyribose (a deoxyribonucleoside). (Gene Ontology, GO_0042278)

Genes (159):
ACACA, ACACB, ACLY, ACOT7, ACP3, ADA, ADA2, ADCYAP1, ADK, ADSL, ADSS1, ADSS2, AHCY, AHCYL1, AHCYL2, AK1, AK2, AK3, AK5, AK9, ALDOA, AMD1, AMPD3, APIP, APRT,
ATP5F1A, ATP5F1B, ATP5F1C, ATP5F1D, ATP5F1E, ATP5MC1, ATP5MC2, ATP5MC3, ATP5ME, ATP5MF, ATP5MG, ATP5MGL, ATP5PB, ATP5PD, ATP5PF, ATP5PO, ATP6V0A1, ATP6V0A2, ATP6V0A4, ATP6V1A, ATP6V1B1, ATP6V1B2, ATP7A, BAD, BHMT,
BHMT2, BPNT1, CHCHD10, COASY, CROT, CTNS, DCAKD, DGUOK, DMAC2L, DNMT3A, DNMT3B, ENPP1, ENPP4, ENTPD5, FIGNL1, FXN, GMPR2, GMPS, GNMT, GUK1, HMGCR, HPRT1, IMPDH1, IMPDH2, LDHC,
MACROD1, MACROD2, MAPDA, MAT1A, MAT2A, MAT2B, MCCC2, MCEE, MLYCD, MRI1, MSH2, MT-ATP6, MT-ATP8, MT-CO1, MTAP, MTHFR, MTO1, NADK, NDUFS1, NIPSNAP2, NME1, NME3, NME4, NME5, NME6,
NME7, NME8, NME9, NSF, NT5C1A, NT5C2, NT5C3A, NT5E, NUDT18, NUDT7, NUDT9, OARD1, OCLN, OSGEP, OSGEPL1, PANK1, PANK2, PANK3, PANK4, PAPSS1, PAPSS2, PDE6A, PDE6B, PKLR, PNP,
PPCDC, PPCS, PRKAG2, PRPS2, PRTFDC1, PTGDR, RP2, SLC25A13, SLC25A25, SLC26A1, SLC26A2, SLC35B2, SLC35B3, STOML2, SULT1A1, SULT1A2, SULT1B1, SULT1C2, SULT1C4, SULT1E1, SULT2A1, SULT2B1, SULT4A1, SURF1, TCIRG1,
TEFM, TGFB1, TP53RK, TRMT61B, UQCRB, UQCRC1, UQCRC2, UQCRH, VPS9D1

Link: http://amigo.geneontology.org/amigo/term/GO:0042278
